Organism: Xenopus laevis
Source: Alliance of Genome Resources disease annotations
Evidence codes: IEA electronic annotation

Associated genes (2):
- stag2.L (STAG2 cohesin complex component L homeolog): implicated via orthology, IEA based on STAG2 (Hsa)
- stag2.S (STAG2 cohesin complex component S homeolog): implicated via orthology, IEA based on STAG2 (Hsa)

Disease: Holoprosencephaly 13, X-linked
A holoprosencephaly characterized by midline developmental defects that mainly affect the brain and craniofacial structure that has material basis in heterozygous mutation in the STAG2 gene on chromosome Xq25.
Identifier: DOID:0060954
Synonyms: Holoprosencephaly 13; HPE13
Parent terms: is a X-linked dominant disease; is a X-linked recessive disease; is a holoprosencephaly
